regulation of appetite
Danio rerio, ZFIN single-gene phenotypes, by affected structure or process

Any process which modulates appetite, the desire or physical craving for food.

Identifier: GO:0032098
Parent terms: is a regulation of biological quality; part of response to nutrient levels
Aspect: biological process

Genes whose perturbation gives this phenotype (1):
- spx (spexin hormone): (decreased process quality) spx<zf2090/zf2090> (AB) ZDB-PUB-171109-5
